# prolonged ST segment

Organism: Mus musculus
Source: Mouse Genome Informatics, Mammalian Phenotype annotations of single-gene genotypes

increase in the length of time between the end of S-wave and the beginning of T-wave; reflects the amount of time the ventricles remain electrically depolarized

Genes whose perturbation gives this phenotype (16):
- Laptm4a (lysosomal-associated protein transmembrane 4A): Laptm4a<tm1b(EUCOMM)Hmgu>/Laptm4a<tm1b(EUCOMM)Hmgu>
- Nadsyn1 (NAD synthetase 1): Nadsyn1<tm1b(KOMP)Wtsi>/Nadsyn1<tm1b(KOMP)Wtsi>
- Esrrg (estrogen-related receptor gamma): Esrrg<tm1Rev>/Esrrg<tm1Rev> PMID:17618853
- Klhl29 (kelch-like 29): Klhl29<tm1b(EUCOMM)Hmgu>/Klhl29<+>
- Cap2 (cyclase associated actin cytoskeleton regulatory protein 2): Cap2<tm1b(EUCOMM)Wtsi>/Cap2<+>
- Sh3tc1 (SH3 domain and tetratricopeptide repeats 1): Sh3tc1<tm1b(EUCOMM)Hmgu>/Sh3tc1<tm1b(EUCOMM)Hmgu>
- Wbp1l (WW domain binding protein 1 like): Wbp1l<tm2b(EUCOMM)Hmgu>/Wbp1l<tm2b(EUCOMM)Hmgu>
- Gatm (glycine amidinotransferase (L-arginine:glycine amidinotransferase)): Gatm<tm1b(KOMP)Wtsi>/Gatm<tm1b(KOMP)Wtsi>
- Scarb1 (scavenger receptor class B, member 1): Scarb1<tm1b(EUCOMM)Wtsi>/Scarb1<+>
- Rwdd3 (RWD domain containing 3): Rwdd3<tm1b(KOMP)Wtsi>/Rwdd3<+>
- Awat1 (acyl-CoA wax alcohol acyltransferase 1): Awat1<tm1b(KOMP)Wtsi>/Y
- Fbn2 (fibrillin 2): Fbn2<em1(IMPC)Rbrc>/Fbn2<em1(IMPC)Rbrc>
- Iah1 (isoamyl acetate-hydrolyzing esterase 1 homolog): Iah1<tm1b(EUCOMM)Hmgu>/Iah1<tm1b(EUCOMM)Hmgu>
- Flywch2 (FLYWCH family member 2): Flywch2<tm4b(EUCOMM)Hmgu>/Flywch2<tm4b(EUCOMM)Hmgu>
- Carf (calcium response factor): Carf<tm1.1(KOMP)Vlcg>/Carf<tm1.1(KOMP)Vlcg>
- Btnl4 (butyrophilin-like 4): Btnl4<em1(IMPC)Tcp>/Btnl4<em1(IMPC)Tcp>

Identifier: MP:0010570
Parent terms: is a abnormal ST segment duration
